Lymphoma, Mixed-Cell, Follicular
Homo sapiens, DisGeNET, curated associations

UMLS: C0079758
Class: Neoplastic Process

Associated genes (15):
- BCL2 (BCL2 apoptosis regulator): score 0.31; CTD; 2 papers
- ATP6V1B2 (ATPase H+ transporting V1 subunit B2): score 0.30; CTD; 1 papers
- ATP6AP1 (ATPase H+ transporting accessory protein 1): score 0.30; CTD; 1 papers
- CREBBP (CREB binding lysine acetyltransferase): score 0.30; CTD; 1 papers
- EBF1 (EBF transcription factor 1): score 0.30; CTD; 1 papers
- EZH2 (enhancer of zeste 2 polycomb repressive complex 2 subunit): score 0.30; CTD; 1 papers
- KDSR (3-ketodihydrosphingosine reductase): score 0.30; CTD; 1 papers
- IFNA2 (interferon alpha 2): score 0.30; CTD; 1 papers
- MTHFR (methylenetetrahydrofolate reductase): score 0.30; CTD; 1 papers
- MTR (5-methyltetrahydrofolate-homocysteine methyltransferase): score 0.30; CTD; 1 papers
- MYD88 (MYD88 innate immune signal transduction adaptor): score 0.30; CTD; 1 papers
- TNFAIP3 (TNF alpha induced protein 3): score 0.30; CTD; 1 papers
- TYMS (thymidylate synthetase): score 0.30; CTD; 1 papers
- KMT2D (lysine methyltransferase 2D): score 0.30; CTD; 1 papers
- RRAGC (Ras related GTP binding C): score 0.30; CTD; 1 papers
